Organism: Homo sapiens
Source: MSigDB 2026.2.Hs, Human Phenotype Ontology

Members (5):
BMPR1B, COL2A1, FIG4, HOXA13, NSDHL

Set: HP_APLASIA_HYPOPLASIA_OF_THE_DISTAL_PHALANX_OF_THE_2ND_FINGER
Aplasia/Hypoplasia of the distal phalanx of the 2nd finger
Exact source: HP:0009557
